Organism: Rattus norvegicus
Source: Rat Genome Database disease ontology annotations
Evidence codes: ISO sequence orthology

Genes annotated directly (1):
- Pigt (phosphatidylinositol glycan anchor biosynthesis, class T): ISO from OMIM; ISO from ClinVar PMID:17576681

Disease: multiple congenital anomalies-hypotonia-seizures syndrome 3
A multiple congenital anomalies-hypotonia-seizures syndrome that is characterized by neonatal hypotonia, lack of psychomotor development, seizures, dysmorphic features, and variable congenital anomalies involving the cardiac, urinary, and gastrointestinal systems and that has material basis in homozygous or compound heterozygous mutation in the PIGT gene on chromosome 20q13.
Identifier: DOID:0080140
Synonyms: GLYCOSYLPHOSPHATIDYLINOSITOL BIOSYNTHESIS DEFECT 7; GPIBD7; Light Fixation Seizure Syndrome; MCAHS3; M Syndrome
Parent terms: is a autosomal recessive disease; is a multiple congenital anomalies-hypotonia-seizures syndrome; is a retinitis pigmentosa; is a intellectual disability; is a Glycosylphosphatidylinositol Deficiency; is a Multiple Abnormalities
